Set: activation of pkc through g-protein coupled receptors
Species: Homo sapiens
Database: Harmonizome dataset Biocarta Pathways
Link: http://cgap.nci.nih.gov/Pathways/BioCarta/h_pkcPathway
Set type: pathway
Association: protein-pathway associations from curated pathways
Measurement: association by literature curation

Genes (11):
PRKCA, PRKCB, PLCB1, PPP1R14A, CCL4, CCL11, AGT, GNAQ, EDN1, F2, CXCL12
